# Hepatocyte:Embryoid Body

Organism: Homo sapiens
Source: Enrichr library CellMarker Augmented 2021
Set type: marker genes of a cell type
Resource: http://biocc.hrbmu.edu.cn/CellMarker/

Genes (95):
A1CF, ABCC6P1, ABCG8, ADH6, AFM, AFP, AGT, AGXT2, AHSG, ALB, AMBP, APCS, APOA1, APOA2, APOA4, APOA5, APOB, APOC3, APOH, BAAT, C8A, C8B, CFHR2, CFHR5, CPB2,
CPN1, CREB3L3, CRP, F10, F11, F13B, F2, F7, F9, FABP1, FETUB, FGA, FGB, FGG, FGL1, FOXA2, FTCD, GC, GJB1, GSTA2, HABP2, HAO1, HAO2, HNF4A, HPN,
HPR, HPX, IGFBP1, ITIH2, ITIH3, KNG1, MAT1A, MBL2, MTTP, NPC1L1, NR0B2, NR1H4, OIT3, PAH, PLA2G12B, PON1, PROC, PRODH2, RBP4, SAA4, SERPINA11, SERPINA4, SERPINA5, SERPINA6, SERPINA7,
SERPINC1, SERPIND1, SLC17A1, SLC17A2, SLC22A7, SLC2A2, SLC39A5, SLCO1B1, SMLR1, TM4SF4, TM4SF5, TMEM82, TTR, UGT2A3, UGT2B10, UGT2B27P, UGT2B4, UGT2B7, UNC93A, VTN
